GO Molecular Function Annotations 2025
Organism: Homo sapiens
Source: Harmonizome
curated annotations of genes with molecular functions

DDRGK1, SAYSD1, STK38 (UFM1-modified protein reader activity)
ENPP3, ENPP4, FHIT (bis(5'-adenosyl)-triphosphatase activity; Catalysis of the reaction: P(1),P(3)-bis(5'-adenosyl) triphosphate + H(2)O = ADP + AMP + 2 H(+). (Gene Ontology, GO_0047710))
MSRA (peptide-methionine (S)-S-oxide reductase activity; Catalysis of the reactions: peptide-L-methionine + thioredoxin disulfide + H2O = peptide-L-methionine (S)-S-oxide + thioredoxin, and L-methionine + thioredoxin disulfide + H2O = L-methionine (S)-S-oxide + thioredoxin. Can act on oxidized methionine in peptide linkage with specificity for the S enantiomer. Thioredoxin disulfide is the oxidized form of thioredoxin. (Gene Ontology, GO_0008113))
DTD2 (Ala-tRNA(Thr) hydrolase activity)
RBKS (ribokinase activity; Catalysis of the reaction: ATP + D-ribose = ADP + D-ribose 5-phosphate. (Gene Ontology, GO_0004747))
METTL9 (protein-L-histidine N-pros-methyltransferase activity)
DUS3L (tRNA-dihydrouridine47 synthase activity)
STEAP2, STEAP3, STEAP4 (cupric reductase (NADH) activity)
NPY5R (peptide YY receptor activity; Combining with gut peptide YY to initiate a change in cell activity. (Gene Ontology, GO_0001601))
MANBA (beta-mannosidase activity; Catalysis of the hydrolysis of terminal, non-reducing beta-D-mannose residues in beta-D-mannosides. (Gene Ontology, GO_0004567))
MTAP, PYGB, PYGL, PYGM (1,4-alpha-oligoglucan phosphorylase activity)
CALCR (calcitonin receptor activity; Combining with calcitonin and transmitting the signal across the membrane by activating an associated G-protein; promotes the exchange of GDP for GTP on the alpha subunit of a heterotrimeric G-protein complex. (Gene Ontology, GO_0004948))
PLTP (cerebroside transfer activity)
GARS1 (glycine-tRNA ligase activity; Catalysis of the reaction: ATP + glycine + tRNA(Gly) = AMP + diphosphate + glycyl-tRNA(Gly). (Gene Ontology, GO_0004820))
GUSB, HPSE (beta-glucuronidase activity; Catalysis of the reaction: a beta-D-glucuronoside + H2O = an alcohol + D-glucuronate. (Gene Ontology, GO_0004566))
NAMPT (nicotinamide phosphoribosyltransferase activity; Catalysis of the reaction: diphosphate + nicotinamide mononucleotide = 5-phospho-alpha-D-ribose 1-diphosphate + H(+) + nicotinamide. (Gene Ontology, GO_0047280))
AOC1 (histamine oxidase activity; Catalysis of the reaction: histamine + H2O + O2 = imidazole-4-acetaldehyde + NH3 + hydrogen peroxide + H+. (Gene Ontology, GO_0052598))
SLC32A1 (gamma-aminobutyric acid:proton symporter activity; Catalysis of the transfer of a solute or solutes from one side of a membrane to the other according to the reaction: gamma-aminobutyric acid(out) + H+(out) = gamma-aminobutyric acid(in) + H+(in). (Gene Ontology, GO_0015495))
ALG11, ALG9, PIGB, PIGZ (alpha-1,2-mannosyltransferase activity; Catalysis of the transfer of a mannose residue to an oligosaccharide, forming an alpha-(1->2) linkage. (Gene Ontology, GO_0000026))
CDK5, ERBIN, MUC4 (ErbB-2 class receptor binding; Interacting selectively and non-covalently with the protein-tyrosine kinase receptor Neu/ErbB-2/HER2. (Gene Ontology, GO_0005176))
AGXT, ARRB1, ARRB2, BDKRB2 (angiotensin receptor binding; Interacting selectively and non-covalently with an angiotensin receptor. (Gene Ontology, GO_0031701))
ASRGL1, BACE1 (beta-aspartyl-peptidase activity; Catalysis of the cleavage of a beta-linked aspartic residue from the N-terminus of a polypeptide. (Gene Ontology, GO_0008798))
SLC17A9 (purine nucleotide uniporter activity)
B3GALNT1 (galactosylgalactosylglucosylceramide beta-D-acetylgalactosaminyltransferase activity; Catalysis of the reaction: UDP-N-acetyl-D-galactosamine + alpha-D-galactosyl-(1->4)-beta-D-galactosyl-(1->4)-beta-D-glucosylceramide = UDP + beta-N-acetyl-D-galactosaminyl-(1->3)-alpha-D-galactosyl-(1->4)-beta-D-galactosyl-(1->4)-beta-D-glucosylceramide. (Gene Ontology, GO_0047273))
GAMT (guanidinoacetate N-methyltransferase activity; Catalysis of the reaction: S-adenosyl-L-methionine + guanidinoacetate = S-adenosyl-L-homocysteine + creatine + H(+). (Gene Ontology, GO_0030731))
DDR1, DDR2, ITGA11, ITGA2, OSCAR (collagen receptor activity; Combining with a collagen and transmitting the signal from one side of the membrane to the other to initiate a change in cell activity. (Gene Ontology, GO_0038064))
EDA, HSPA1A, NGF, TNF (death receptor agonist activity)
EDN1, EDN2, EDN3, GPNMB (bombesin receptor binding; Interacting selectively and non-covalently with a bombesin receptor. (Gene Ontology, GO_0031705))
CERT1, CPTP, GLTP, GLTPD2, MTTP, PLEKHA8 (ceramide 1-phosphate transfer activity)
MCEE (methylmalonyl-CoA epimerase activity; Catalysis of the reaction: (R)-methylmalonyl-CoA = (S)-methylmalonyl-CoA. (Gene Ontology, GO_0004493))
